CDH20
Homo sapiens, Harmonizome dataset Pathway Commons Protein-Protein Interactions

cadherin 20, type 2. This gene is a type II classical cadherin from the cadherin superfamily and one of three cadherin 7-like genes located in a cluster on chromosome 18. The encoded membrane protein is a calcium dependent cell-cell adhesion glycoprotein comprised of five extracellular cadherin repeats, a transmembrane region and a highly conserved cytoplasmic tail. Type II (atypical) cadherins are defined based on their lack of a HAV cell adhesion recognition sequence specific to type I cadherins. Since disturbance of intracellular adhesion is a prerequisite for invasion and metastasis of tumor cells, cadherins are considered prime candidates for tumor suppressor genes. [provided by RefSeq, Jul 2008] (NCBI Entrez Gene Database, 28316)

Link: http://www.ncbi.nlm.nih.gov/gene/28316
Set type: interacting protein
Association: protein-protein associations from low-throughput or high-throughput protein-protein interaction data
Measurement: association by data aggregation

Genes (13):
- FER (FER tyrosine kinase)
- ERBB3 (erb-b2 receptor tyrosine kinase 3)
- ERBB2 (erb-b2 receptor tyrosine kinase 2)
- CSNK2A1 (casein kinase 2 alpha 1)
- CSNK2A2 (casein kinase 2 alpha 2)
- CSNK2B (casein kinase 2 beta)
- ERBB4 (erb-b2 receptor tyrosine kinase 4)
- CTNND1 (catenin delta 1)
- CTNND2 (catenin delta 2)
- PTPN1 (protein tyrosine phosphatase non-receptor type 1)
- FYN (FYN proto-oncogene, Src family tyrosine kinase)
- SRC (SRC proto-oncogene, non-receptor tyrosine kinase)
- EGFR (epidermal growth factor receptor)
